# facial asymmetry

Organism: Homo sapiens
Source: Harmonizome dataset HPO Gene-Disease Associations
Set type: phenotype
Association: gene-phenotype associations by mapping disease genes to disease phenotypes
Measurement: association by data aggregation

An abnormal difference between the left and right sides of the face. (Human Phenotype Ontology, HP_0000324)

Genes (68):
- GNAS (GNAS complex locus)
- ATP6V0A2 (ATPase H+ transporting V0 subunit a2)
- FANCE (FA complementation group E)
- ATR (ATR checkpoint kinase)
- SIX1 (SIX homeobox 1)
- FGF9 (fibroblast growth factor 9)
- FANCB (FA complementation group B)
- NBAS (NBAS subunit of NRZ tethering complex)
- COL1A1 (collagen type I alpha 1 chain)
- EYA1 (EYA transcriptional coactivator and phosphatase 1)
- PORCN (porcupine O-acyltransferase)
- SLX4 (SLX4 structure-specific endonuclease subunit)
- FANCI (FA complementation group I)
- MEOX1 (mesenchyme homeobox 1)
- GDF6 (growth differentiation factor 6)
- SATB2 (SATB homeobox 2)
- GDF5 (growth differentiation factor 5)
- CHRNG (cholinergic receptor nicotinic gamma subunit)
- MYH8 (myosin heavy chain 8)
- KRAS (KRas proto-oncogene, GTPase)
- NOG (noggin)
- KCNJ2 (potassium inwardly rectifying channel subfamily J member 2)
- PIK3CA (phosphatidylinositol-4,5-bisphosphate 3-kinase catalytic subunit alpha)
- SP7 (Sp7 transcription factor)
- HRAS (HRas proto-oncogene, GTPase)
- ERF (ETS2 repressor factor)
- ELOVL4 (ELOVL fatty acid elongase 4)
- SEMA3E (semaphorin 3E)
- FANCG (FA complementation group G)
- BMP4 (bone morphogenetic protein 4)
- SIX5 (SIX homeobox 5)
- EFNB1 (ephrin B1)
- MAPK1 (mitogen-activated protein kinase 1)
- FANCC (FA complementation group C)
- FGFR2 (fibroblast growth factor receptor 2)
- KCNQ1OT1 (KCNQ1 opposite strand/antisense transcript 1)
- RAD51C (RAD51 paralog C)
- OFD1 (OFD1 centriole and centriolar satellite protein)
- H19 (H19 imprinted maternally expressed transcript)
- FANCF (FA complementation group F)
- FANCL (FA complementation group L)
- IGF2 (insulin like growth factor 2)
- TWIST1 (twist family bHLH transcription factor 1)
- CRKL (CRK like proto-oncogene, adaptor protein)
- SALL1 (spalt like transcription factor 1)
- FGFR3 (fibroblast growth factor receptor 3)
- FANCM (FA complementation group M)
- CHD7 (chromodomain helicase DNA binding protein 7)
- C12orf57 (chromosome 12 open reading frame 57)
- FLNA (filamin A)
- MYCN (MYCN proto-oncogene, bHLH transcription factor)
- BRIP1 (BRCA1 interacting DNA helicase 1)
- BCR (BCR activator of RhoGEF and GTPase)
- GDF3 (growth differentiation factor 3)
- PAX1 (paired box 1)
- PIEZO2 (piezo type mechanosensitive ion channel component 2)
- SLC12A6 (solute carrier family 12 member 6)
- FANCD2 (FA complementation group D2)
- SMS (spermine synthase)
- SALL4 (spalt like transcription factor 4)
- CHST14 (carbohydrate sulfotransferase 14)
- FANCA (FA complementation group A)
- ERCC4 (ERCC excision repair 4, endonuclease catalytic subunit)
- PALB2 (partner and localizer of BRCA2)
- ANKRD11 (ankyrin repeat domain 11)
- BRCA2 (BRCA2 DNA repair associated)
- TCF12 (transcription factor 12)
- SEPTIN9 (septin 9)

Link: http://compbio.charite.de/hpoweb/showterm?id=HP:0000324
